PMC4039310-msb201361-s1.pdf-2-ERBB4 ERBB4
Homo sapiens, Enrichr library Rummagene kinases

Study: PMC4039310
Set type: gene sets mined from supplementary tables of open-access papers
Resource: https://rummagene.com/

Genes (12):
CDK9, SHC1, CDK1, ARAF, FGFR4, PLEC, GRB2, ITGAL, PIK3R2, BLK, CDK13, EGFR
